# craniosynostosis 6

Organism: Homo sapiens
Source: Rat Genome Database disease ontology annotations
Evidence codes: IAGP association of genotype and phenotype

A craniosynostosis that has material basis in heterozygous mutation in the ZIC1 gene on chromosome 3q24.

Genes annotated directly (1):
- ZIC1 (Zic family zinc finger 1): IAGP from ClinVar; IAGP from OMIM; IAGP from ClinVar PMID:25741868; 1 more

Identifier: DOID:0061008
Synonyms: CRS6
Parent terms: is a autosomal dominant disease; is a craniosynostosis
